INO80E
Homo sapiens, miEAA, NPInter precursor

microRNAs (3):
hsa-mir-122 hsa-mir-150 hsa-mir-6807
